right atrial isomerism
Homo sapiens, Rat Genome Database disease ontology annotations

A visceral heterotaxy that is characterized by complete atrioventricular septal defect with a common atrium and univentricular AV connection, total anomalous pulmonary drainage, and transposition or malposition of the great arteries and that has material basis in homozygous mutation in the GDF1 gene on chromosome 19p12.

Identifier: DOID:0060856
Synonyms: Ivemark syndrome; right atrial isomerisms; right atrial isomerism with asplenia
Parent terms: is a visceral heterotaxy; is a autosomal recessive disease
Evidence codes: IAGP association of genotype and phenotype; ISS sequence or structural similarity

Genes annotated directly (4):
- GDF1 (growth differentiation factor 1): IAGP from OMIM
- ACVR2B (activin A receptor type 2B): ISS from MouseDO
- CFC1B (cryptic, EGF-CFC family member 1B): ISS from MouseDO
- DNAH11 (dynein axonemal heavy chain 11): IAGP from ClinVar PMID:24033266
